# FRS9 binding targets

Organism: Arabidopsis thaliana
Source: Plant Cistrome DAP-seq (O'Malley et al. 2016)
Assay: DAP-seq on PCR-amplified, unmethylated leaf genomic DNA
Peaks: 4088
Target rule: peak summit from 1,000 bp upstream to 200 bp downstream of the gene start

Genes with a peak near their start (1882):
4CL1, AAE12, AAH, AAP1, AAPT2, ABAP1, ABCA2, ABCA4, ABCB23, ABCB29, ABCC12, ABCF5, ABCG3, ABCG34, ABCI21, ACBP5, ACLB-1, ACP2, ACR5, ACT9, ADF1, ADT4, ADT5, AFH14, AGC2-1,
AGD13, AGK2, AGL23, AGL33, AGL53, AGL57, AGL72, AGL87, AGL92, AGP1, AGP14, AGP24, AHL1, AHP2, AIG1, AIM1, AKN2, AL6, ALB1, ALDH2B7, ALDH3H1, ALPHA-VPE, ALY4, ANN6, ANNAT7,
APG9, APK2B, APR1, APRL6, APRR6, APS2, ARAB-1, ARABIDILLO-2, ARASP, ARFB1A, ARGAH2, ARI11, ARI15, ARI4, ARI9, ARR11, ASA2, ASG1, ASP4, AST56, AT-HSFA5, AT-HSFB2B, AT1G01400, AT1G02660, AT1G02670,
AT1G02770, AT1G02952, AT1G02960, AT1G02965, AT1G03210, AT1G03960, AT1G04880, AT1G04890, AT1G04900, AT1G05291, AT1G05370, AT1G06050, AT1G06060, AT1G06090, AT1G06148, AT1G07128, AT1G07210, AT1G07680, AT1G07700, AT1G08220, AT1G08230, AT1G08592, AT1G08985, AT1G09010, AT1G09260,
AT1G09360, AT1G09370, AT1G09510, AT1G09710, AT1G10650, AT1G10652, AT1G10720, AT1G11362, AT1G11592, AT1G11593, AT1G12960, AT1G13607, AT1G13630, AT1G13635, AT1G13670, AT1G13680, AT1G14260, AT1G14580, AT1G14640, AT1G15060, AT1G15620, AT1G17744, AT1G17780, AT1G18130, AT1G18700,
AT1G19086, AT1G19200, AT1G20240, AT1G20250, AT1G20320, AT1G20360, AT1G20690, AT1G20735, AT1G20740, AT1G20940, AT1G21000, AT1G21651, AT1G21660, AT1G22120, AT1G22180, AT1G22550, AT1G22630, AT1G23037, AT1G23950, AT1G24220, AT1G24250, AT1G24300, AT1G25300, AT1G26370, AT1G26680,
AT1G26796, AT1G26799, AT1G26970, AT1G27090, AT1G27210, AT1G27220, AT1G27565, AT1G27921, AT1G28180, AT1G28260, AT1G28310, AT1G29060, AT1G29870, AT1G30240, AT1G30470, AT1G30755, AT1G30820, AT1G30830, AT1G31175, AT1G31540, AT1G32190, AT1G32260, AT1G32280, AT1G32580, AT1G32700,
AT1G33020, AT1G33055, AT1G33110, AT1G33420, AT1G33770, AT1G34020, AT1G34046, AT1G34200, AT1G34270, AT1G34300, AT1G34570, AT1G34770, AT1G35150, AT1G35170, AT1G35220, AT1G35350, AT1G35400, AT1G35461, AT1G35630, AT1G35830, AT1G36050, AT1G36150, AT1G36230, AT1G36240, AT1G36350,
AT1G36380, AT1G36730, AT1G36732, AT1G36970, AT1G42430, AT1G42440, AT1G42525, AT1G43580, AT1G43610, AT1G43666, AT1G43720, AT1G43770, AT1G43900, AT1G43980, AT1G44820, AT1G44835, AT1G44960, AT1G45010, AT1G45100, AT1G45150, AT1G45243, AT1G46840, AT1G47317, AT1G47389, AT1G47540,
AT1G47655, AT1G47730, AT1G47740, AT1G47765, AT1G47813, AT1G48095, AT1G48190, AT1G48195, AT1G48490, AT1G48610, AT1G48660, AT1G49050, AT1G49360, AT1G49420, AT1G49750, AT1G49790, AT1G50410, AT1G50660, AT1G50670, AT1G50760, AT1G50970, AT1G51090, AT1G51210, AT1G51230, AT1G51320,
AT1G51330, AT1G51720, AT1G51830, AT1G51870, AT1G51910, AT1G52155, AT1G52320, AT1G52430, AT1G52490, AT1G52550, AT1G52695, AT1G53035, AT1G53050, AT1G53190, AT1G53282, AT1G53285, AT1G53290, AT1G53345, AT1G53400, AT1G54440, AT1G54450, AT1G54680, AT1G55040, AT1G55220, AT1G55230,
AT1G55340, AT1G55550, AT1G55700, AT1G56220, AT1G56300, AT1G56385, AT1G56418, AT1G56660, AT1G57565, AT1G57580, AT1G57600, AT1G57700, AT1G57760, AT1G57777, AT1G57780, AT1G58265, AT1G58280, AT1G58400, AT1G59453, AT1G59550, AT1G59725, AT1G59800, AT1G59833, AT1G59880, AT1G59885,
AT1G60110, AT1G60410, AT1G60760, AT1G60890, AT1G61060, AT1G61230, AT1G61330, AT1G61640, AT1G61670, AT1G61688, AT1G61930, AT1G62020, AT1G62760, AT1G62770, AT1G62780, AT1G62790, AT1G63220, AT1G63480, AT1G64290, AT1G64420, AT1G64430, AT1G64830, AT1G64840, AT1G65110, AT1G65342,
AT1G65870, AT1G65985, AT1G65990, AT1G66000, AT1G66173, AT1G66310, AT1G66320, AT1G66330, AT1G66530, AT1G66620, AT1G66855, AT1G67060, AT1G67280, AT1G67325, AT1G67330, AT1G67480, AT1G67510, AT1G67635, AT1G67650, AT1G67660, AT1G68250, AT1G68390, AT1G68440, AT1G68500, AT1G69150,
AT1G69250, AT1G69550, AT1G69825, AT1G69828, AT1G69840, AT1G70040, AT1G70080, AT1G70150, AT1G70770, AT1G71320, AT1G71528, AT1G71900, AT1G72540, AT1G72570, AT1G72700, AT1G73200, AT1G75970, AT1G76250, AT1G76705, AT1G76880, AT1G77525, AT1G77530, AT1G77580, AT1G77650, AT1G77880,
AT1G78060, AT1G78470, AT1G78500, AT1G79120, AT1G79130, AT1G79720, AT1G79970, AT2G01010, AT2G01020, AT2G01021, AT2G01023, AT2G01050, AT2G01480, AT2G01510, AT2G01690, AT2G01970, AT2G02870, AT2G03010, AT2G03667, AT2G03930, AT2G04100, AT2G04395, AT2G04400, AT2G04500, AT2G04520,
AT2G04675, AT2G04680, AT2G04750, AT2G04795, AT2G04870, AT2G04920, AT2G05120, AT2G05220, AT2G05410, AT2G05590, AT2G05760, AT2G05830, AT2G05914, AT2G06000, AT2G06002, AT2G06020, AT2G06040, AT2G07521, AT2G07687, AT2G08986, AT2G09795, AT2G10537, AT2G10931, AT2G11010, AT2G11910,
AT2G12400, AT2G13463, AT2G13542, AT2G14060, AT2G14070, AT2G14285, AT2G14290, AT2G14440, AT2G14510, AT2G14520, AT2G14690, AT2G14692, AT2G14700, AT2G14710, AT2G14835, AT2G14846, AT2G15000, AT2G15292, AT2G15318, AT2G15440, AT2G15555, AT2G15560, AT2G15630, AT2G16005, AT2G16015,
AT2G16190, AT2G16200, AT2G16225, AT2G16290, AT2G16405, AT2G16460, AT2G16860, AT2G16940, AT2G17050, AT2G17590, AT2G17680, AT2G17850, AT2G18070, AT2G18090, AT2G18360, AT2G18370, AT2G18560, AT2G18600, AT2G19010, AT2G19220, AT2G19400, AT2G19970, AT2G20210, AT2G20230, AT2G20420,
AT2G20463, AT2G20605, AT2G20619, AT2G21185, AT2G21190, AT2G21235, AT2G21465, AT2G21570, AT2G21655, AT2G21930, AT2G22070, AT2G22145, AT2G22720, AT2G22802, AT2G22807, AT2G22930, AT2G22942, AT2G22955, AT2G23680, AT2G23910, AT2G23970, AT2G24030, AT2G24205, AT2G24330, AT2G24360,
AT2G24530, AT2G24735, AT2G24800, AT2G24810, AT2G24960, AT2G25050, AT2G25052, AT2G25190, AT2G25312, AT2G25370, AT2G25409, AT2G25420, AT2G25690, AT2G25770, AT2G26030, AT2G26110, AT2G26120, AT2G26500, AT2G26800, AT2G26810, AT2G27700, AT2G27710, AT2G28010, AT2G28090, AT2G28370,
AT2G29260, AT2G29605, AT2G29800, AT2G30120, AT2G30690, AT2G31040, AT2G31050, AT2G31370, AT2G32030, AT2G32040, AT2G32240, AT2G32275, AT2G32280, AT2G33490, AT2G33620, AT2G33830, AT2G34200, AT2G35155, AT2G36090, AT2G36325, AT2G36540, AT2G37200, AT2G38510, AT2G38630, AT2G39795,
AT2G40560, AT2G40570, AT2G40745, AT2G40760, AT2G41050, AT2G41060, AT2G41475, AT2G42080, AT2G42340, AT2G42460, AT2G43018, AT2G43340, AT2G43660, AT2G43670, AT2G44250, AT2G44320, AT2G44330, AT2G45700, AT2G45710, AT2G46040, AT2G46050, AT2G46930, AT3G01890, AT3G02740, AT3G03070,
AT3G03100, AT3G04150, AT3G04850, AT3G04854, AT3G05685, AT3G06180, AT3G07270, AT3G07660, AT3G07670, AT3G09140, AT3G09735, AT3G10900, AT3G10990, AT3G11000, AT3G11310, AT3G11591, AT3G11860, AT3G12915, AT3G13370, AT3G13610, AT3G13700, AT3G15470, AT3G15490, AT3G15810, AT3G15940,
AT3G15960, AT3G16210, AT3G17160, AT3G17250, AT3G17340, AT3G17350, AT3G17480, AT3G18282, AT3G18330, AT3G18600, AT3G19410, AT3G19480, AT3G19680, AT3G19900, AT3G20030, AT3G21170, AT3G21690, AT3G22070, AT3G22104, AT3G22180, AT3G22260, AT3G22345, AT3G22710, AT3G23020, AT3G23060,
AT3G23170, AT3G23200, AT3G23530, AT3G24210, AT3G24460, AT3G24506, AT3G24508, AT3G24513, AT3G24530, AT3G24690, AT3G24760, AT3G24780, AT3G25210, AT3G25410, AT3G25480, AT3G25640, AT3G25680, AT3G25727, AT3G26000, AT3G26100, AT3G26750, AT3G26910, AT3G26920, AT3G26930, AT3G27090,
AT3G27100, AT3G27140, AT3G27150, AT3G27350, AT3G27473, AT3G27570, AT3G27630, AT3G27640, AT3G27990, AT3G27999, AT3G28550, AT3G28670, AT3G28690, AT3G28710, AT3G28760, AT3G28770, AT3G28850, AT3G28925, AT3G28940, AT3G29070, AT3G29410, AT3G29570, AT3G30380, AT3G30778, AT3G31430,
AT3G32940, AT3G42155, AT3G42160, AT3G42770, AT3G42830, AT3G42860, AT3G42870, AT3G42970, AT3G43180, AT3G43220, AT3G43240, AT3G43402, AT3G43580, AT3G43660, AT3G43670, AT3G43740, AT3G43750, AT3G43900, AT3G43960, AT3G44100, AT3G44160, AT3G44428, AT3G44430, AT3G44570, AT3G44820,
AT3G45200, AT3G45252, AT3G45460, AT3G45555, AT3G45580, AT3G45620, AT3G45750, AT3G45990, AT3G46110, AT3G46600, AT3G47140, AT3G47295, AT3G47530, AT3G47910, AT3G47920, AT3G48205, AT3G48208, AT3G48490, AT3G48745, AT3G48760, AT3G49040, AT3G49300, AT3G49350, AT3G49440, AT3G50020,
AT3G50050, AT3G50150, AT3G50210, AT3G50520, AT3G50550, AT3G51100, AT3G51110, AT3G52710, AT3G53490, AT3G54470, AT3G54570, AT3G54830, AT3G55290, AT3G55410, AT3G55573, AT3G55580, AT3G55677, AT3G55930, AT3G55940, AT3G56520, AT3G56550, AT3G57160, AT3G58570, AT3G59070, AT3G59240,
AT3G59610, AT3G60238, AT3G60980, AT3G61290, AT3G61480, AT3G61900, AT3G62180, AT3G62190, AT3G62350, AT3G62499, AT4G00005, AT4G00270, AT4G00420, AT4G00651, AT4G00755, AT4G00872, AT4G00920, AT4G00955, AT4G01580, AT4G01920, AT4G02170, AT4G02310, AT4G02340, AT4G02480, AT4G02690,
AT4G02940, AT4G03740, AT4G03811, AT4G03945, AT4G04190, AT4G04320, AT4G04580, AT4G04730, AT4G04925, AT4G04957, AT4G04985, AT4G05265, AT4G05475, AT4G05590, AT4G06639, AT4G07380, AT4G07390, AT4G07408, AT4G07675, AT4G08170, AT4G08176, AT4G08230, AT4G08360, AT4G08455, AT4G08520,
AT4G08580, AT4G08875, AT4G08960, AT4G09070, AT4G09150, AT4G09160, AT4G09170, AT4G09630, AT4G09830, AT4G10190, AT4G10210, AT4G10220, AT4G10230, AT4G10320, AT4G10330, AT4G10390, AT4G10470, AT4G10490, AT4G10603, AT4G10695, AT4G10895, AT4G10970, AT4G11175, AT4G11230, AT4G11430,
AT4G11560, AT4G11570, AT4G11655, AT4G11790, AT4G11940, AT4G11970, AT4G12000, AT4G12005, AT4G12140, AT4G12490, AT4G12617, AT4G12650, AT4G12790, AT4G12820, AT4G12825, AT4G13040, AT4G13150, AT4G13160, AT4G13245, AT4G13360, AT4G13370, AT4G13530, AT4G13575, AT4G13680, AT4G13720,
AT4G13730, AT4G13970, AT4G13990, AT4G14020, AT4G14050, AT4G14104, AT4G14105, AT4G14160, AT4G14350, AT4G14403, AT4G14420, AT4G15040, AT4G15060, AT4G15061, AT4G15080, AT4G15460, AT4G15470, AT4G15765, AT4G15770, AT4G15790, AT4G15970, AT4G16200, AT4G16530, AT4G17140, AT4G17150,
AT4G17210, AT4G17215, AT4G17430, AT4G17440, AT4G18380, AT4G18720, AT4G18870, AT4G19160, AT4G19190, AT4G19500, AT4G19530, AT4G19930, AT4G19940, AT4G20790, AT4G21060, AT4G21250, AT4G21902, AT4G21910, AT4G22214, AT4G22440, AT4G22470, AT4G22790, AT4G22870, AT4G23110, AT4G23390,
AT4G23490, AT4G26020, AT4G26060, AT4G26350, AT4G26470, AT4G26630, AT4G26910, AT4G26920, AT4G28360, AT4G29310, AT4G31895, AT4G32230, AT4G32240, AT4G32290, AT4G32295, AT4G32370, AT4G33740, AT4G34330, AT4G34560, AT4G34588, AT4G34780, AT4G36500, AT4G36590, AT4G36600, AT4G37080,
AT4G37180, AT4G37432, AT4G37950, AT4G39190, AT4G39361, AT4G39363, AT4G39670, AT4G39820, AT4G39830, AT4G39930, AT5G01860, AT5G03020, AT5G03220, AT5G03230, AT5G03250, AT5G03330, AT5G03920, AT5G04250, AT5G04347, AT5G04440, AT5G04460, AT5G04830, AT5G04840, AT5G05030, AT5G05240,
AT5G06020, AT5G06800, AT5G07330, AT5G07490, AT5G09460, AT5G09461, AT5G09462, AT5G09463, AT5G09490, AT5G09630, AT5G10160, AT5G10190, AT5G10340, AT5G10370, AT5G11090, AT5G11220, AT5G11310, AT5G11360, AT5G11370, AT5G11470, AT5G12350, AT5G12400, AT5G13560, AT5G13590, AT5G13600,
AT5G13825, AT5G14500, AT5G15270, AT5G16110, AT5G16120, AT5G16140, AT5G17010, AT5G17180, AT5G17190, AT5G17233, AT5G17720, AT5G17730, AT5G18230, AT5G18245, AT5G18420, AT5G19090, AT5G19172, AT5G19175, AT5G19240, AT5G19350, AT5G19700, AT5G20000, AT5G20950, AT5G21940, AT5G22140,
AT5G22150, AT5G22608, AT5G22791, AT5G22820, AT5G22850, AT5G22870, AT5G23027, AT5G23110, AT5G23550, AT5G23640, AT5G23650, AT5G23710, AT5G24000, AT5G24010, AT5G24210, AT5G24230, AT5G24260, AT5G24355, AT5G24430, AT5G24870, AT5G25270, AT5G25310, AT5G25360, AT5G25410, AT5G25425,
AT5G25940, AT5G25950, AT5G25990, AT5G26200, AT5G26270, AT5G26320, AT5G26840, AT5G26970, AT5G27140, AT5G27330, AT5G27340, AT5G27490, AT5G27495, AT5G27750, AT5G27860, AT5G27920, AT5G27930, AT5G28491, AT5G30495, AT5G32470, AT5G33280, AT5G33393, AT5G35100, AT5G35370, AT5G35375,
AT5G35405, AT5G35460, AT5G35525, AT5G35530, AT5G35570, AT5G35605, AT5G35610, AT5G35698, AT5G35735, AT5G35830, AT5G35950, AT5G35995, AT5G36000, AT5G36200, AT5G36980, AT5G37030, AT5G37440, AT5G37473, AT5G37475, AT5G37520, AT5G37590, AT5G37710, AT5G37890, AT5G37980, AT5G38100,
AT5G38212, AT5G38320, AT5G38350, AT5G38600, AT5G38620, AT5G38690, AT5G38710, AT5G38750, AT5G38820, AT5G38990, AT5G39010, AT5G39471, AT5G39560, AT5G39570, AT5G39600, AT5G40140, AT5G40270, AT5G40340, AT5G40348, AT5G40830, AT5G40855, AT5G40860, AT5G40981, AT5G41290, AT5G41720,
AT5G41765, AT5G41770, AT5G41992, AT5G42170, AT5G42232, AT5G42235, AT5G42250, AT5G42290, AT5G42310, AT5G42320, AT5G42350, AT5G42420, AT5G42430, AT5G42470, AT5G42640, AT5G42660, AT5G42690, AT5G42785, AT5G42850, AT5G42950, AT5G42957, AT5G42960, AT5G43400, AT5G43560, AT5G43620,
AT5G43670, AT5G43920, AT5G44060, AT5G44250, AT5G44260, AT5G44290, AT5G44550, AT5G44572, AT5G44840, AT5G44850, AT5G44860, AT5G45095, AT5G45240, AT5G45310, AT5G45450, AT5G45790, AT5G45840, AT5G45990, AT5G46550, AT5G46560, AT5G46610, AT5G47060, AT5G47070, AT5G47430, AT5G47435,
AT5G47510, AT5G47900, AT5G47940, AT5G48110, AT5G48140, AT5G48175, AT5G48240, AT5G48310, AT5G48460, AT5G48630, AT5G48960, AT5G48970, AT5G48980, AT5G49870, AT5G49960, AT5G50350, AT5G50361, AT5G50370, AT5G50450, AT5G51030, AT5G51105, AT5G51410, AT5G51910, AT5G51960, AT5G52070,
AT5G52140, AT5G52150, AT5G52160, AT5G52650, AT5G53480, AT5G53740, AT5G53750, AT5G53780, AT5G53790, AT5G53900, AT5G53920, AT5G54040, AT5G56530, AT5G56570, AT5G57510, AT5G59770, AT5G60553, AT5G61170, AT5G61470, AT5G61720, AT5G62150, AT5G62570, AT5G62627, AT5G63087, AT5G63230,
AT5G63620, AT5G64590, AT5G64870, AT5G64880, AT5G65300, AT5G65440, AT5G66800, AtATG18a, ATCTH, ATG8B, ATG8D, ATH9, ATK3, ATMS1, ATPI4K ALPHA, ATR2, ATSAC1, ATSIK, ATSYP24, ATTPS6, ATUBC2-1, ATXR2, AUF2, AUG4, AUG6,
AXL, AXR3, B160, B73, BAP1, BARS1, BETA-VPE, BGAL4, BGAL5, bHLH104, bHLH34, BNQ2, BOP1, BPM1, BPM6, BRC1, BRG2, BST1, BSU1, BTR1L, BZIP17, bZIP23, bZIP6, BZIP60, bZIP7,
BZIP9, CAD1, CAK4, CAM1, CAM6, CAT6, CBSX6, CCB3, CDF2, CDPK2, CDT1A, CDT1B, CEF, CGA1, CHL, CHX15, CID10, CID11, CIPK7, ckl5, CLPB2, CMPG2, CNX7, COL4, COR413-PM2,
CP5, CPI1, CPK21, CPK23, CPK27, CPN60A, CPSRP54, CPZ, CRCK2, CRCK3, CRK39, CRL, CRR28, CSI1, CSLC12, CSLD6, CSN5B, CSN6B, CUL4, CYB-1, CYC3B, CYCA3;3, CYCD6;1, CYCT1;1, CYP705A1,
CYP705A12, CYP705A32, CYP705A5, CYP706A1, CYP707A1, CYP707A3, CYP708A2, CYP71A25, CYP71B19, CYP71B20, CYP71B25, CYP72A14, CYP81F4, CYP82C2, CYP89A2, CYP89A7, CYP90D1, CYP96A3, CYP97B3, DA1, DAD2, DAR4, DAW1, DCP2, DEAR3,
DEG8, DFR, DGK2, DGL1, DHNAT2, DIM1A, DML1, DML3, DMS11, DOF4.5, DREB2B, DTX35, DWA1, DWA2, ECA4, ECR1, EIF2 BETA, EIF3A, EIL1, EIN2, emb1273, emb2734, EMB2745, EMB3003, EMB3010,
EMB506, EME1B, EML2, ENODL12, ENT6, EOL1, ERF11, ERF3, ERF4, ERF53, ERF8, ERMO2, Erv1, ESB1, EXGT-A3, EXL6, EXLA1, EXO70D1, EXO70E1, EXO70F1, FAB1B, FAH2, FANCM, FAR1, FAR6,
FBR12, FBS1, FDM2, FEI2, FH8, FHY1, FHY3, FIP37, FMO GS-OX1, FOLB1, FSD2, FTA, FUC1, FUS12, FUS6, FUT9, G6PD1, GA20OX1, GA20OX3, GAE5, GAE6, GATL7, GBF6, GC6, GDPD2,
GF14 PHI, GH3.4, GH9B7, GHS1, GID1C, GIP1, GLC, GLIP1, GLK2, GLR3.3, GLR5, GLU1, GME, GONST1, GPDHp, GPT, GPT2, GPX1, GRF1, GRF11, GRF13, GRF3, GRF8, GRP-3, GRP9,
GS2, GSR 1, GSTF5, GSTU23, GSTU27, GT72B1, GTB1, GTC2, GTE4, GTR1, GulLO2, GUS3, HA1, HA3, HCA2, HCAR, HCF109, HD2B, HDG2, HDG3, HDG8, HEMA1, HEN1, HEXO3, HHP4,
HIS1-3, HKL1, HL, HLS1, HMGS, HRS1, HSD6, HSFA1D, HSL1, HSP70, Hsp70-15, HSP81-3, Hsp81.4, HVT1, HY2, HYD1, HYL1, IAA11, ICK3, ICK6, IGMT2, IOS1, IPK1, IPP1, IPT4,
iqd2, iqd21, IQD25, IRE1-1, J2, JAZ11, JAZ3, KAS III, KIS, KLCR2, KMS1, KNAT2, KNAT3, KP1, KRP2, KT2, LARP1a, LBD32, LBD9, LCBK1, LCR21, LCR24, LCR28, LCR29, LCR30,
LCR38, LCR41, LCR42, LCR45, LCR48, LCR50, LCR64, LCR73, LCR80, LCR84, LCR86, LEJ2, LHCB2.1, LINC1, LOG3, LOG9, LOL1, LON2, LOS2, LPP2, LPPepsilon1, LRB3, LRL1, LSH9, LSU3,
LysoPL2, MAG2, MAX2, MBD1, MBD13, MBP2, MDAR4, MEE11, MEE56, MEE62, MEK1, MES17, MGT10, MIM, MIR395c, MIR414, MIR416, MIR417, MIR830, MIR837, MIR869, MIS12, ML5, MLO1, MLO6,
MLO8, MLP31, MMD1, MMH-1, MOR1, MPK20, MSBP1, MTK, MTM2, MYB108, MYB112, MYB118, MYB122, MYB20, MYB29, MYB47, MYB55, MYB65, MYB70, MYC3, NAC016, NAC038, NAC050, NAC061, NAC065,
NAC080, NAC13, NAPRT1, NAS4, NEK6, NET1C, NF-YB8, NF-YC8, NG1, NHD2, NIA2, NIC3, NIG, NIT2, NIT3, NPC3, NPQ6, NRPD1A, NRPE3B, NRPE7, OFP12, OFP7, OPT8, ORS1, ORTHL,
OTP51, OXP1, OZF1, OZF2, PAA1, PAA2, PAB5, PAD3, PAF1, PAF2, PAO2, PAP26, PBE1, PCR2, PDE331, PDIL5-2, PDIL5-3, PDK, PEN2, PEPC1, PFD5, PFN2, PFS2, PG2, PGLCT,
PGM2, PGRL1B, PGSIP4, PHO1, PHR2, PHS1, PHT1;6, PIP1;5, PIRL3, PIRL9, PIT1, PK1B, PKL, PKR2, PLA2-BETA, PLA2A, PLC4, PLC8, PLDALPHA3, PLDBETA2, PLL1, PLL4, PLPB, PMAT1, PME44,
POLA2, POR, PP2-A4, PP2A-1, PPC1, PPD1, PPI2, PPOX, PRA1.F4, PRA1.H, PRB1, PRE5, PRF1, PRF3, PRMT4A, PRORP3, Prx37, PSBY, PSD, PSY, PTB3, PTM, PUB15, PUM11, PUM15,
PUM22, PUM7, PWD, PYL2, QRT1, QWRF2, RABB1a, RALFL29, RAN1, RAP2.9, RAPTOR2, RBCS3B, RBL2, RBP-DR1, RBP47B, RCD1, RECQ4A, RECQSIM, RGE1, RGXT1, RHA2A, RHB1A, RHD6, RIC6, RING,
RKD3, RKL1, RKP, RLP39, RLP42, RLP45, ROC7, RPE, RPT2, RR13, RR2, RRC1, RSH1, RTFL12, RTL1, RTNLB13, RTV1, RUB1, RXF12, SAG21, SAH7, SAP7, SBT4.12, SCAMP5, SCD1,
scpl1, SCPL19, scpl21, scpl38, SCPL43, SCPL45, SCPL9, SCRL17, SCRL18, SCRL2, SCRL21, SCRL8, SDG2, SDG25, SDHAF2, SEC3A, SEC3B, SECA2, SEH, SEH1H, SEN1, SERK2, SERK5, SERPIN1, SEU,
SFH3, SFP2, SGS3, SGT1A, SHA1, SIP1A, SK1, SK16, sks5, SKS6, sks7, SLAH3, SLAH4, SLOMO, SMG7, SMT3, SNF7.2, SNL3, SOG1, SOS2, SPC98, SPO11-2, SQE2, SQN, SRO1,
SSP, ST4A, STI, SUC2, SULTR2;1, SUS1, SUVH2, SUVH5, SUVH7, SVB, TAC1, TADA, TAR1, TBL14, TCH2, TCP16, TCP8, TET11, TET12, TET8, TIM50, TLP11, TOPP5, TOR, TPR3,
TPS11, TPS14, TPS4, TPS8, TRFL10, TRM17, TRM20, TRXF1, TSL, TT16, TT5, TUA1, TUA3, Tudor2, UBC31, UBC4, UBP10, UBP21, UBP23, UBP3, UBP4, UBP6, UBP9, UBQ3, UEV1D-4,
UGD3, UGT75B2, UGT78D2, UGT84A3, UGT84B2, UMAMIT14, UMAMIT32, UMAMIT35, UMAMIT46, UNE12, UPS5, USPL1, UTR6, UXS5, VAB3, VAMP724, VAMP728, VCL1, VFB3, VGDH1, VHA-A2, VIM2, VIM3, VIM4, VIT1,
VLN4, VPS11, VPS15, VPS2.3, VPS60.2, VTI13, WEE1, WIP3, WNK8, WPP2, WR3, WRKY10, WRKY3, WRKY4, WRKY46, WRKY6, WRKY60, WRKY74, WSIP2, XERICO, XGD1, XPO1B, XRN2, XTH2, YLMG1-1,
YUC8, ZAP1, ZAT, ZCF61, ZDS, ZF14, ZFN2

Family: ND
Product: FAR1-related sequence 9
GEO sample: GSM1925612
